# negative regulation of membrane potential

Organism: Gallus gallus
Source: Gene Ontology annotations
Aspect: biological process
Evidence codes: IEA electronic annotation

Any process that stops, prevents, or reduces the frequency, rate or extent of establishment or extent of a membrane potential, the electric potential existing across any membrane arising from charges in the membrane itself and from the charges present in the media on either side of the membrane.

Genes annotated directly (1):
- BNIP3 (BCL2 interacting protein 3): involved in, IEA

Further genes annotated to more specific terms (3):
- RNF122 (ring finger protein 122)
- PRELID1 (PRELI domain containing 1)
- ARL6IP5 (ADP ribosylation factor like GTPase 6 interacting protein 5)

Identifier: GO:0045837
Synonyms: down regulation of membrane potential; down-regulation of membrane potential; downregulation of membrane potential; reduction of membrane potential
Parent terms: is a regulation of membrane potential
Child terms with annotated genes: negative regulation of mitochondrial membrane potential (3)
